Organism: Homo sapiens
Source: Orphanet rare diseases and associated genes

Associated genes (1):
- SCN4A (sodium voltage-gated channel alpha subunit 4): disease-causing germline mutation(s), PMID:8308722

Disease: Myotonia permanens
A very rare, persistent and more severe form of potassium-aggravated myotonia (PAM).
Identifier: ORPHA:99735
Parent terms: is a Potassium-aggravated myotonia
